# ceramide transport

Organism: Canis lupus familiaris
Source: Gene Ontology annotations
Aspect: biological process
Evidence codes: IBA biological aspect of ancestor; IEA electronic annotation

The directed movement of ceramides into, out of or within a cell, or between cells, by means of some agent such as a transporter or pore. Ceramides are a class of lipid composed of sphingosine linked to a fatty acid.

Genes annotated directly (6):
- CPTP (ceramide-1-phosphate transfer protein): involved in, IBA; IEA
- GLTP (glycolipid transfer protein): involved in, IBA; IEA
- GLTPD2 (glycolipid transfer protein domain containing 2): involved in, IBA; IEA
- OSBP (oxysterol binding protein): involved in, IEA
- PLEKHA8 (pleckstrin homology domain containing A8): involved in, IEA
- PLTP (phospholipid transfer protein): involved in, IEA

Further genes annotated to more specific terms (5):
SGPP1 MTTP ABCB1 CERT1 PSAP

Identifier: GO:0035627
Parent terms: is a lipid transport; is a nitrogen compound transport
Child terms with annotated genes: ER to Golgi ceramide transport (3); ceramide translocation (1); ceramide 1-phosphate transport (5); ganglioside GM1 transport to membrane (1)
